Macaca fuscata: curated Gene Ontology annotations
Source: UniProt-GOA
Evidence codes: ISS sequence or structural similarity

hormone activity (molecular function, GO:0005179)
- Adipo (C1q domain-containing protein): enables, ISS

signaling receptor binding (molecular function, GO:0005102)
- Adipo: enables, ISS

brown fat cell differentiation (biological process, GO:0050873)
- Adipo: involved in, ISS

cellular response to insulin stimulus (biological process, GO:0032869)
- Adipo: involved in, ISS

cellular response to xenobiotic stimulus (biological process, GO:0071466)
- Adipo: involved in, ISS

endocrine signaling (biological process, GO:0038002)
- Adipo: involved in, ISS

fatty acid beta-oxidation (biological process, GO:0006635)
- Adipo: involved in, ISS

fatty acid oxidation (biological process, GO:0019395)
- Adipo: involved in, ISS

glucose homeostasis (biological process, GO:0042593)
- Adipo: involved in, ISS

glucose metabolic process (biological process, GO:0006006)
- Adipo: involved in, ISS

low-density lipoprotein particle clearance (biological process, GO:0034383)
- Adipo: involved in, ISS

negative regulation of ERK1 and ERK2 cascade (biological process, GO:0070373)
- Adipo: involved in, ISS

negative regulation of MAP kinase activity (biological process, GO:0043407)
- Adipo: involved in, ISS

negative regulation of blood pressure (biological process, GO:0045776)
- Adipo: involved in, ISS

negative regulation of canonical NF-kappaB signal transduction (biological process, GO:0043124)
- Adipo: involved in, ISS

negative regulation of cell migration (biological process, GO:0030336)
- Adipo: involved in, ISS

negative regulation of fat cell differentiation (biological process, GO:0045599)
- Adipo: involved in, ISS

negative regulation of gluconeogenesis (biological process, GO:0045721)
- Adipo: involved in, ISS

negative regulation of granulocyte differentiation (biological process, GO:0030853)
- Adipo: involved in, ISS

negative regulation of heterotypic cell-cell adhesion (biological process, GO:0034115)
- Adipo: involved in, ISS

negative regulation of inflammatory response (biological process, GO:0050728)
- Adipo: involved in, ISS

negative regulation of macrophage derived foam cell differentiation (biological process, GO:0010745)
- Adipo: involved in, ISS

negative regulation of macrophage differentiation (biological process, GO:0045650)
- Adipo: involved in, ISS

negative regulation of metanephric mesenchymal cell migration (biological process, GO:2000590)
- Adipo: involved in, ISS

negative regulation of phagocytosis (biological process, GO:0050765)
- Adipo: involved in, ISS

negative regulation of platelet-derived growth factor receptor signaling pathway (biological process, GO:0010642)
- Adipo: involved in, ISS

negative regulation of platelet-derived growth factor receptor-alpha signaling pathway (biological process, GO:2000584)
- Adipo: involved in, ISS

negative regulation of synaptic transmission (biological process, GO:0050805)
- Adipo: involved in, ISS

negative regulation of tumor necrosis factor production (biological process, GO:0032720)
- Adipo: involved in, ISS

negative regulation of tumor necrosis factor-mediated signaling pathway (biological process, GO:0010804)
- Adipo: involved in, ISS

negative regulation of vascular associated smooth muscle cell migration (biological process, GO:1904753)
- Adipo: involved in, ISS

negative regulation of vascular associated smooth muscle cell proliferation (biological process, GO:1904706)
- Adipo: involved in, ISS

positive regulation of D-glucose import across plasma membrane (biological process, GO:0046326)
- Adipo: involved in, ISS

positive regulation of cAMP/PKA signal transduction (biological process, GO:0141163)
- Adipo: involved in, ISS

positive regulation of canonical NF-kappaB signal transduction (biological process, GO:0043123)
- Adipo: involved in, ISS

positive regulation of cholesterol efflux (biological process, GO:0010875)
- Adipo: involved in, ISS (occurs in macrophage)

positive regulation of fatty acid metabolic process (biological process, GO:0045923)
- Adipo: involved in, ISS

positive regulation of glycogen (starch) synthase activity (biological process, GO:2000467)
- Adipo: involved in, ISS

positive regulation of interleukin-8 production (biological process, GO:0032757)
- Adipo: involved in, ISS

positive regulation of monocyte chemotactic protein-1 production (biological process, GO:0071639)
- Adipo: involved in, ISS

positive regulation of myeloid cell apoptotic process (biological process, GO:0033034)
- Adipo: involved in, ISS

positive regulation of renal albumin absorption (biological process, GO:2000534)
- Adipo: involved in, ISS

positive regulation of signal transduction (biological process, GO:0009967)
- Adipo: involved in, ISS

regulation of glucose metabolic process (biological process, GO:0010906)
- Adipo: involved in, ISS

response to glucose (biological process, GO:0009749)
- Adipo: involved in, ISS

response to tumor necrosis factor (biological process, GO:0034612)
- Adipo: involved in, ISS

cell periphery (cellular component, GO:0071944)
- Adipo: located in, ISS

cell surface (cellular component, GO:0009986)
- Adipo: located in, ISS

endoplasmic reticulum (cellular component, GO:0005783)
- Adipo: located in, ISS

extracellular region (cellular component, GO:0005576)
- Adipo: located in, ISS

perinuclear region of cytoplasm (cellular component, GO:0048471)
- Adipo: located in, ISS
